Organism: Homo sapiens
Source: Rat Genome Database disease ontology annotations
Evidence codes: IAGP association of genotype and phenotype

Genes annotated directly (1):
- UQCRFS1 (ubiquinol-cytochrome c reductase, Rieske iron-sulfur polypeptide 1): IAGP from ClinVar; IAGP from OMIM

Disease: Mitochondrial Complex III Deficiency Nuclear Type 10
Identifier: DOID:9000693
Synonyms: MC3DN10
Parent terms: is a mitochondrial complex III deficiency
